# ER-associated misfolded protein catabolic process (GO:0071712)

Organism: Caenorhabditis elegans
Source: WormEnrichr library GO Biological Process AutoRIF Predicted zscore
Set type: genes predicted for the term from their co-expression with genes already linked to it

Genes (200):
cye-1, heri-1, csr-1, ppw-1, catp-6, rpn-2, T21B10.3, gtbp-1, dagl-2, R119.1, ppm-1.A, mut-7, atl-1, rad-54.L, mip-2, rme-2, Y41D4B.4, fask-1, hrde-1, prg-2, gld-1, qns-1, C14B1.7, acs-4, gmps-1,
pitr-1, acs-13, K11H3.4, gfat-2, herd-1, prg-1, glh-2, cra-1, nefr-1, cept-2, rmh-1, ocrl-1, cpg-1, R10H10.7, rskn-1, psme-4, mip-1, vps-54, kdin-1, uba-1, dgk-4, tat-3, egg-6, ufd-3, inpp-4B,
tsn-1, Y54G11A.1, smgl-1, efr-3, sqv-5, C17H12.2, gldi-2, msh-6, C27D9.1, dpf-5, pipp-4P, iars-2, ZK1236.1, Y57A10A.31, R06C7.2, M116.5, C01F1.6, duo-1, marc-6, memi-1, lotr-1, sart-3, vha-7, rme-8, sqv-1,
R07B7.2, ints-1, npp-9, fln-1, pid-5, clh-5, ZK688.5, C13B4.1, C16A11.5, puf-3, F26G1.1, F44E7.4, vps-11, T23H2.3, cgh-1, cul-3, hum-2, cpb-1, zyg-9, polq-1, mrp-7, puf-8, F45F2.10, mre-11, vps-13A,
Y102A5C.5, letm-1, elli-1, ima-2, Y65A5A.2, dgtr-1, mrp-4, tcc-1, hpo-27, vps-35, F25G6.9, acly-2, K12D12.5, obr-4, parp-1, perm-1, K11H3.8, kars-1, T23B12.6, zim-3, egg-1, erfa-3, par-4, gfat-1, slmp-1,
ced-3, sep-1, vps-8, hpo-40, mma-1, ints-2, scav-2, drp-1, Y56A3A.16, nos-1, rpn-1, dcaf-1, cbd-1, Y59A8B.21, ego-1, Y53C12A.11, farl-11, C30G12.6, plk-3, ubxn-6, lin-41, ears-1, zwl-1, dna-2, D1044.6,
chc-1, npp-14, app-1, K05C4.4, F54E12.2, xnd-1, hum-1, tbcd-1, skih-2, C27F2.7, ptc-1, T09F3.2, wrn-1, rev-3, egg-3, T05H10.1, F26F2.7, npp-12, T14B4.1, hsp-1, cyp-31A2, gla-3, R05D3.12, mars-1, nte-1,
usp-4, T04A8.7, dab-1, wago-4, acs-19, rtel-1, cyld-1, nfx-1, rml-1, sdha-2, puf-5, puf-11, smc-6, nmy-2, egg-2, H05L14.2, cey-2, hsp-90, pygl-1, chs-1, imph-1, glp-1, clk-2, tars-1, wago-1
